Gene list: BXPC3
Species: Homo sapiens
Database: Harmonizome dataset DepMap CRISPR Gene Dependency
Description: Pancreatic Adenocarcinoma cell line (Cancer Dependency Map)
Link: https://depmap.org/portal/cell_line/ACH-000535
Set type: cell line
Association: gene-cell line associations by sensitivity of cell line to gene knockdown
Measurement: relative cell proliferation

Genes (216):
CYB5R2 GINM1 CD86 ADAM10 RAET1G RPUSD1 PTGER4 HSD17B2 ZNF304 RGS17 ATOX1 RARG HSD17B14 COLQ TNS4 HBM NCEH1 PIWIL4 FBXL12 ZNF618 CLEC4F H2BW2 H3C3 ID1 RCN1
CSAD EPHA10 OR4F6 MMEL1 NLRP11 TNFAIP3 KCNJ16 PTP4A3 PBOV1 COL20A1 NOTCH2 SLC38A8 SEPTIN11 ERBB3 SLC15A2 AGBL1 PRR12 OR52H1 BOC F5 FAM114A1 ATP7A UBE3D PATL2 TCL1B
SLCO6A1 TTC21B ZNF655 OR13D1 OR6C74 DEFB129 CRABP2 MPP2 KRTAP19-8 ETV4 RCC2 FCAR SLFN12 KRT77 SERTM1 LRRC28 OR4K15 IGF2 OR8A1 RNF25 PCDHGA7 TAF1L OR56B4 BIRC2 PSG4
SDR9C7 TESPA1 COL4A2 MYH8 UBD ADORA2A CPEB1 OR52A5 IL12RB2 TOPAZ1 SLC2A10 MAPK13 HTR1A GML WFIKKN2 ERBB2 B3GAT3 ZNF491 LHFPL5 OLFM4 LTA GLYR1 FMO2 CYP26B1 ADH5
NLGN2 GAB4 ZBTB7A HNRNPA3 ZNF225 ENTPD7 ATP6V0E1 BCO1 FAM234B OR5AS1 PSAT1 CHSY1 CTNND1 MS4A6E OR2L2 ATF1 ANP32D TM2D3 TMEM216 HSP90AA1 KALRN OR8D4 H3C11 KIAA1586 OR5B17
EIF2A TMEM270 FAM120A CPO RARB NOS3 ACACA TMEM132E XYLT2 NMU DSG2 SLC48A1 MAGEA11 OR6A2 FASN MPRIP EML1 MOCS2 P2RY12 PCDHAC1 SEPTIN5 COMMD9 TPRX1 CCNB1IP1 CCDC146
TECR OR52K1 RAB21 GP2 SLC2A5 ARHGAP5 TUBAL3 RNF220 YIPF7 CLEC12B MAFF LCA5 VPS26C NFKB2 ZC3H12B HIKESHI PTGER1 FGD2 TTC7A SLC35B2 ITGB7 TEX11 ZBP1 LIG3 CDH1
ADAM22 MSLN NPTX2 OR10H2 MAEA BBC3 ZNF557 TEX12 OTP OR10K1 NTRK2 RAPGEF3 LILRA5 GNS ASCC3 HNRNPH2 FKBP5 SULT2B1 PPBP GGT5 PNRC2 ANKRD23 SNAI2 STRBP GAP43
DMRTC2 APH1A SLC4A1 CEPT1 ODR4 INPP5F UFC1 POC1A HOXB13 OR7G1 NEK6 RANBP9 NOSTRIN LELP1 KLRC2 CREB5
